Organism: Mus musculus
Source: miEAA, GO Annotations indirect mature

microRNAs (4):
- mmu-miR-219a-5p
- mmu-miR-223-3p
- mmu-miR-340-5p
- mmu-miR-362-5p

microRNA set: regulation of mesenchymal stem cell differentiation (GO:2000739)
